Organism: Mus musculus
Source: MSigDB 2026.2.Mm, Mammalian Phenotype Ontology

Members (34):
- Tiparp (TCDD-inducible poly(ADP-ribose) polymerase)
- Vegfa (vascular endothelial growth factor A)
- Xdh (xanthine dehydrogenase)
- Ttc7 (tetratricopeptide repeat domain 7)
- Zfp950 (zinc finger protein 950)
- Uox (urate oxidase)
- Col4a5 (collagen, type IV, alpha 5)
- Sgpl1 (sphingosine phosphate lyase 1)
- Lgmn (legumain)
- Aqp11 (aquaporin 11)
- Col4a3 (collagen, type IV, alpha 3)
- Foxp3 (forkhead box P3)
- Mocos (molybdenum cofactor sulfurase)
- Tns1 (tensin 1)
- Chd2 (chromodomain helicase DNA binding protein 2)
- Gne (glucosamine (UDP-N-acetyl)-2-epimerase/N-acetylmannosamine kinase)
- Wwtr1 (WW domain containing transcription regulator 1)
- Lipa (lipase A, lysosomal acid type)
- Arid5b (AT-rich interaction domain 5B)
- Bcl2 (B cell leukemia/lymphoma 2)
- Zfp36l2 (zinc finger protein 36, C3H type-like 2)
- Hsd17b2 (hydroxysteroid (17-beta) dehydrogenase 2)
- Rrm2b (ribonucleotide reductase M2 B (TP53 inducible))
- Col4a4 (collagen, type IV, alpha 4)
- Pdss2 (prenyl (solanesyl) diphosphate synthase, subunit 2)
- Kmt2a (lysine (K)-specific methyltransferase 2A)
- Fryl (FRY like transcription coactivator)
- Actn4 (actinin alpha 4)
- Ptgs2 (prostaglandin-endoperoxide synthase 2)
- Myo1e (myosin IE)
- Pik3c2a (phosphatidylinositol-4-phosphate 3-kinase catalytic subunit type 2 alpha)
- Glis2 (GLIS family zinc finger 2)
- Fah (fumarylacetoacetate hydrolase)
- Golm1 (golgi membrane protein 1)

Set: MP_PALE_KIDNEY
kidney lacks normal reddish coloration; often occurs with a bloodless or reduced vasculature condition
Exact source: MP:0004969
